# dynein complex binding

Organism: Canis lupus familiaris
Source: Gene Ontology annotations
Aspect: molecular function
Evidence codes: IBA biological aspect of ancestor; IEA electronic annotation

Binding to a dynein complex, a protein complex that contains two or three dynein heavy chains and several light chains, and has microtubule motor activity.

Genes annotated directly (5):
- BICD1 (BICD cargo adaptor 1): enables, IEA; IBA
- CENPF (centromere protein F): enables, IEA; IBA
- DCTN6 (dynactin subunit 6): enables, IBA; IEA
- DNAAF1 (dynein axonemal assembly factor 1): enables, IBA; IEA
- KASH5 (KASH domain containing 5): enables, IBA; IEA

Genes annotated directly: enables, IEA (14):
APC ATMIN BICD2 DNAAF8 GSK3B HDAC6 KATNB1 NUMA1 PAFAH1B1 PPP1R42 RAB29 SMC3 SNCA TPR

Identifier: GO:0070840
Parent terms: is a protein-containing complex binding
